Disease: distal myopathy 4
Species: Drosophila melanogaster
Database: Alliance of Genome Resources disease annotations
Description: A distal myopathy that has material basis in heterozygous mutation in FLNC on 7q32.
Identifier: DOID:0111190
Synonyms: distal ABD-filaminopathy; distal muscular dystrophy 4; distal myopathy with posterior leg and anterior hand involvement; MPD4; WILLIAMS DISTAL MYOPATHY
Parent terms: is a distal myopathy
Evidence codes: IEA electronic annotation

Associated genes (1):
- cher (cheerio): implicated, CEA (P{KK107518}unspecified) PMID:36066120; CEA (P{TRiP.JF02077}unspecified) PMID:36066120 | implicated via orthology, IEA based on FLNC (Hsa)
